Organism: Homo sapiens
Source: Enrichr library IDG Drug Targets 2022
Set type: protein targets of a drug or compound
Resource: https://drugcentral.org/

Genes (10):
MMP2, MMP9, RCE1, SLC22A1, SLC22A2, SLC22A3, SLC47A1, SLC47A2, SYNJ2, TPR

Gene list: Chlorhexidine
